reduction of food intake in response to dietary excess
Bos taurus, Gene Ontology annotations

An eating behavior process whereby detection of a dietary excess results in a decrease in intake of nutrients.

Identifier: GO:0002023
Parent terms: is a eating behavior; part of response to dietary excess
Aspect: biological process
Evidence codes: IBA biological aspect of ancestor; IEA electronic annotation

Genes annotated directly (3):
- GDF15 (growth differentiation factor 15): involved in, IBA; IEA
- GFRAL (GDNF family receptor alpha like): involved in, IEA
- CNTN2 (contactin 2): involved in, IEA
